# Zkscan6 (zinc finger with KRAB and SCAN domains 6)

Organism: Mus musculus
Source: RegNetwork

Targets (1):
- Nckap5l (NCK-associated protein 5-like)
